# Lung v1-L2-Myeloid Dendritic Type 1

Organism: Homo sapiens
Source: Enrichr library Azimuth 2023
Set type: marker genes of a cell type
Resource: https://azimuth.hubmapconsortium.org/

Genes (9):
- BIRC3 (baculoviral IAP repeat containing 3)
- CCL22 (C-C motif chemokine ligand 22)
- CCR7 (C-C motif chemokine receptor 7)
- DAPP1 (dual adaptor of phosphotyrosine and 3-phosphoinositides 1)
- FSCN1 (fascin actin-bundling protein 1)
- GSN (gelsolin)
- ID2 (inhibitor of DNA binding 2)
- LAMP3 (lysosome associated membrane protein 3)
- TXN (thioredoxin)
